PMC8519939-41525 2021 248 MOESM3 ESM.xlsx-Up Cluster 1 Vs 2-Ensembl Gene ID
Homo sapiens, Enrichr library Rummagene signatures

Study: PMC8519939
Set type: gene sets mined from supplementary tables of open-access papers
Resource: https://rummagene.com/

Labelled up (316):
MAGEA2B, MAGEA2, PPP1R3C, UBL4A, SCARA5, PRDX6, BACE2, EEF1A2, MT1X, GPRIN3, MGST1, EIF1AY, PPIF, UCK2, EIF2S3, SEMA3D, LGALS3BP, COL8A1, GOT2, GLRX2, EXO1, GTF2H2C, DNER, TMX4, ALPK2,
SH2D2A, AKR1C1, UFC1, PPA1, RPL22L1, GSTM3, IMPDH2, MEF2C, CXCL3, LAMC1, SPOCK1, RUSC1, MAGEB2, NEFL, GLTP, TCHP, GDA, CD55, PSMB8, SESN3, ACSL4, GPC1, LAMA1, PBX1, EFHD2,
RFK, SLC39A8, PPT1, GPX1, ISG20, MAGEA11, IFITM2, GRAMD1B, IARS2, PYHIN1, SERPINB9, PITX1, METTL21A, CXCL1, IGFBP3, ENAH, PTGR1, HSPA5, GLP2R, TNFAIP3, PTEN, QPCT, LRR1, CDH11, AGR2,
PLEKHA5, AKR1B15, DLG2, GPAT3, ZBTB41, GSTM4, SLF1, EFNA5, DCLK1, MAP1A, ODC1, CASP8, AKR1C2, EMP2, CYP1B1, GUK1, TIMM10, MAGEA6, NOLC1, SLC7A11, GTF2H2C_2, MAGEA10, CDH7, PGP, RAB20,
CKAP4, MAGEA8, CTNNAL1, MRPL55, LGALS3, BRI3BP, SERPINB5, AKR1C4, BASP1, MAGEA4, MCAM, S100A6, LRP8, UBE2T, AKR1C3, PROCR, AVPI1, GPX3, CAMSAP2, MLLT11, RAB3B, CMBL, GLRX, DNAJA3, MANF,
NR0B1, CTSV, GREM2, ITPK1, EGFLAM, EDEM3, FOXC1, MT2A, TIMM17A, ACD, SLC6A8, SCCPDH, EIF2S3B, SLC7A2, TSPAN8, SRPX, CD24, HSD17B10, FGF13, HPCAL1, CTSC, MAGEA9, CPS1, PNMA1, CXCL5,
PDE10A, FLRT2, COL4A6, ME1, IRS2, AKR1B10, SLCO4A1, PYGB, ADAM23, EPGN, SCN9A, PARP1, MIMS2, TBXT, SOWAHC, KRT19, VAMP8, P3H4, CKB, CXCL2, ASH1L, MTAP, EPDR1, GSTM2, PNP,
OLFML2A, GTF2H2, STK26, IFITM3, COA6, MNDA, TUBA4A, FERMT3, FN1, IL6, CREG1, CREM, DSTYK, RO60, CDH13, BNIP3, RASSF8, RGS2, SVIP, SPP1, IMPDH1, SELENOI, PRKD3, FH, SMYD3,
LIMCH1, CHML, CAST, PHF20, PLCB1, CDH19, SLC44A1, SLC35B2, ADAMTS1, KCNE4, ITPRIP, HAX1, SERBP1, S100A4, MAGEB4, RPS28, GLA, PBK, CBFB, TMEM208, SLITRK4, JTB, NUP93, EPHA5, PISD,
EIF1AX, ANK3, TUBA1A, UCHL5, TOMM20, P3H2, DNAJC15, TRIM2, OAS1, IDH1, CXCL6, DUSP4, TTLL12, MAPK1IP1L, NEK7, SELENBP1, LBR, PFDN2, PYGL, CTSL, PDE3A, NCOA7, GOLM1, MAGEA3, GALC,
SMARCA4, EPB41L3, TGFBI, ANTXR1, ATAD1, ARPC5L, SLC20A1, TRIP6, COL5A2, GPATCH4, LIFR, PDE1A, SKP2, NAXE, EFEMP1, MAGEA1, CSRP1, SERPINB2, GAL, ATP11C, CASP7, TOR3A, SHMT2, SCARB1, PAG1,
TENT5A, CIAPIN1, HSPB8, PRKAA2, NAMPT, GSTO2, SNCA, RAPGEF2, TNFAIP2, NOTCH3, MAGEB1, MAGEA12, PALLD, NQO2, ST3GAL1, RPS4X, SEMA3A, ATF6, PTMA, MAGEA9B, SERPINE2, LYPLAL1, POLR1F, MRPS14, PAK3,
MRPS2, MFF, LIN7A, GASK1B, ADGRG1, SRGN, DCXR, ARF1, RHOBTB3, ADIPOR1, NES, HMGN5, HR, ETV1, PAPSS2, PTPN14
